Organism: Arabidopsis thaliana
Source: Gene Ontology annotations
Aspect: molecular function
Evidence codes: IBA biological aspect of ancestor; IDA direct assay; IEA electronic annotation; IPI physical interaction; ISS sequence or structural similarity

Genes annotated directly (30):
- AT5G44580 (uncharacterized protein): enables, IDA PMID:39468793; ISS
- AT5G44585 (uncharacterized protein): enables, IDA PMID:34535661; IDA PMID:39468793
- BAK1: enables, IPI with BIR1 PMID:19616764; IPI with ERL1 PMID:26320950; IPI with ER PMID:26320950
- BAM1: enables, IPI with CLV1 PMID:20626648; IEA
- BAM2: enables, IPI with CLV1 PMID:20626648; IEA
- BIR1 (BAK1-interacting receptor-like kinase 1): enables, IPI with SERK1 PMID:19616764; IPI with BAK1 PMID:19616764; IPI with SERK4 PMID:19616764; IPI with SERK2 PMID:19616764
- CLE1 (CLAVATA3/ESR-RELATED 1): enables, IPI with CLV2 PMID:20626648; IPI with CLV1 PMID:20626648; IBA
- CLE11 (CLAVATA3/ESR-RELATED 11): enables, IPI with BAM1 PMID:20626648; IPI with BAM2 PMID:20626648; IPI with CLV1 PMID:20626648; ISS; 1 more
- CLE14 (CLAVATA3/ESR-RELATED 14): enables, IPI with PEPR2 PMID:28586647; ISS
- CLE18 (CLAVATA3/ESR-RELATED 18): enables, IPI with BAM1 PMID:20626648; IPI with CLV2 PMID:20626648; IPI with BAM2 PMID:20626648; IPI with CLV1 PMID:20626648; 1 more
- CLE19 (CLAVATA3/ESR-RELATED 19): enables, IPI with BAM1 PMID:20626648; IPI with BAM2 PMID:20626648; IPI with CLV1 PMID:20626648; IBA
- CLE2 (CLAVATA3/ESR-related 2): enables, IPI with CLV1 PMID:19525968; IBA
- CLE22 (CLAVATA3/ESR-RELATED 22): enables, IPI with BAM1 PMID:20626648; IPI with CLV2 PMID:20626648; IPI with BAM2 PMID:20626648; IPI with CLV1 PMID:20626648; 2 more
- CLE25 (CLAVATA3/ESR-RELATED 25): enables, IPI with BAM1 PMID:20626648; IPI with BAM2 PMID:20626648; IPI with CLV1 PMID:20626648; IBA
- CLE26 (CLAVATA3/ESR-RELATED 26): enables, IPI with BAM1 PMID:20626648; IPI with CLV2 PMID:20626648; IPI with BAM2 PMID:20626648; IPI with CLV1 PMID:20626648; 2 more
- CLE40 (CLAVATA3/ESR-RELATED 40): enables, IPI with BAM1 PMID:20626648; IPI with BAM2 PMID:20626648
- CLE41 (CLAVATA3/ESR-RELATED 41): enables, IPI with PXY PMID:18812507; IPI with BAM1 PMID:20626648; IPI with CLV2 PMID:20626648; IPI with BAM2 PMID:20626648; 3 more
- CLE42 (CLAVATA3/ESR-RELATED 42): enables, IPI with BAM1 PMID:20626648; IPI with CLV2 PMID:20626648; IPI with BAM2 PMID:20626648; IPI with CLV1 PMID:20626648; 2 more
- CLE44 (CLAVATA3/ESR-RELATED 44): enables, IPI with PXY PMID:18812507; IEA; IBA
- CLE5 (CLAVATA3/ESR-RELATED 5): enables, IPI with BAM1 PMID:20626648; IPI with CLV2 PMID:20626648; IPI with CLV1 PMID:20626648; IBA
- CLV1 (Leucine-rich receptor-like protein kinase family protein): enables, IPI with BAM1 PMID:20626648; IPI with BAM2 PMID:20626648; IBA
- CLV3 (CLAVATA3): enables, IPI with CLV1 PMID:19525968; IPI with BAM1 PMID:20626648; IPI with CLV2 PMID:20626648; IPI with BAM2 PMID:20626648; 2 more
- CRN (Protein kinase superfamily protein): enables, IPI with CLV1 PMID:19843317
- ER: enables, IPI with SERK1 PMID:26320950; IPI with BAK1 PMID:26320950; IPI with SERK4 PMID:26320950; IPI with SERK2 PMID:26320950; 1 more
- ERL1 (ERECTA-like 1): enables, IPI with SERK1 PMID:26320950; IPI with BAK1 PMID:26320950; IPI with SERK4 PMID:26320950; IPI with SERK2 PMID:26320950; 1 more
- SERK1 (somatic embryogenesis receptor-like kinase 1): enables, IPI with BIR1 PMID:19616764; IPI with ERL1 PMID:26320950; IPI with ER PMID:26320950
- SERK2 (somatic embryogenesis receptor-like kinase 2): enables, IPI with BIR1 PMID:19616764; IPI with ERL1 PMID:26320950; IPI with ER PMID:26320950
- SERK4 (somatic embryogenesis receptor-like kinase 4): enables, IPI with BIR1 PMID:19616764; IPI with ERL1 PMID:26320950; IPI with ER PMID:26320950
- STOMAGEN (stomagen): enables, IPI with ER PMID:26083750; IBA
- TMM (Leucine-rich repeat (LRR) family protein): enables, IPI with SERK1 PMID:26320950; IPI with BAK1 PMID:26320950; IPI with SERK4 PMID:26320950; IPI with SERK2 PMID:26320950; 2 more

Genes annotated directly: enables, ISS; IBA (5):
- CLE10 (CLAVATA3/ESR-RELATED 10)
- CLE12 (CLAVATA3/ESR-RELATED 12)
- CLE13 (CLAVATA3/ESR-RELATED 13)
- CLE20 (CLAVATA3/ESR-RELATED 20)
- CLE3 (CLAVATA3/ESR-RELATED 3)

Genes annotated directly: enables, IBA (9):
AT1G07650, CLE16, CLE17, CLE21, CLE4, CLE6, CLE7, CLE9, ERL2

Genes annotated directly: enables, ISS (31):
AT5G36907, AT5G44567, AT5G51465, AT1G65481, AT5G44578, CLE8, AT1G54957, AT5G08760, AT5G27765, AT1G36640, AT1G65486, AT1G65484, AT1G65490, AT1G22890, AT5G44575, AT5G36925, AT5G44568, AT1G22885, AT5G44565, AT1G65510, AT1G36622, AT5G44582, AT5G44574, AT1G65500, AT5G36920,
CLE45, AT5G44570, AT5G00585, CLE43, AT5G44572, AT2G24195

Further genes annotated to more specific terms (8):
AT4G37295, PUB13, PUB14, PUB29, PUB38, PUB45, PUB9, SAUL1

GO term: receptor serine/threonine kinase binding
Binding to a receptor that possesses protein serine/threonine kinase activity.
Identifier: GO:0033612
Parent terms: is a signaling receptor binding
Child terms with annotated genes: transmembrane receptor protein serine/threonine kinase binding (8)
